# Migraine

Organism: Homo sapiens
Source: Harmonizome dataset DISEASES Curated Gene-Disease Association Evidence Scores 2025
Set type: disease
Association: gene-disease associations by integrating evidence from manual literature curation
Measurement: association by literature curation

A brain disease that is characterized by moderate to severe headaches, nausea, extreme sensitivity to light and sound and intense unilaterial throbbing or pulsing. (Human Disease Ontology, DOID_6364)

Genes (20):
- PHACTR1 (phosphatase and actin regulator 1)
- ATP1A2 (ATPase Na+/K+ transporting subunit alpha 2)
- PRDM16 (PR/SET domain 16)
- MEF2D (myocyte enhancer factor 2D)
- CACNA1A (calcium voltage-gated channel subunit alpha1 A)
- RNF213 (ring finger protein 213)
- PRRT2 (proline rich transmembrane protein 2)
- MPPED2 (metallophosphoesterase domain containing 2)
- CARF (calcium responsive transcription factor)
- PLCE1 (phospholipase C epsilon 1)
- SLC24A3 (solute carrier family 24 member 3)
- SUGCT (succinyl-CoA:glutarate-CoA transferase)
- IGSF9B (immunoglobulin superfamily member 9B)
- ASTN2 (astrotactin 2)
- SCN1A (sodium voltage-gated channel alpha subunit 1)
- NRP1 (neuropilin 1)
- CFDP1 (chromatin remodeling protein CFDP1)
- HPSE2 (heparanase 2 (inactive))
- KCNK5 (potassium two pore domain channel subfamily K member 5)
- YAP1 (Yes1 associated transcriptional regulator)
